leukocyte disease
Drosophila melanogaster, Alliance of Genome Resources disease annotations

A hematopoietic system disease that is located in white blood cells.

Identifier: DOID:9500
Synonyms: leukocyte disorder; leukocyte disorders
Parent terms: is a hematopoietic system disease
Child terms with annotated genes: immunodeficiency 108 (1); aggressive NK-cell leukemia (2); leukostasis (4); phagocyte bactericidal dysfunction (6); mastocytosis (1); leukopenia (79); leukocyte adhesion deficiency (3); B-cell lymphoma (123); infectious mononucleosis (6); Leukocytosis (2); Eosinophilia (11); Pelger-Huet anomaly (1)
Evidence codes: IEA electronic annotation

Associated genes (10):
- if (inflated): implicated via orthology, IEA based on Itga4 (Rno)
- Mdr50 (Multi drug resistance 50): marker via orthology, IEA based on ABCB1 (Hsa)
- CG10226 (uncharacterized protein): marker via orthology, IEA based on ABCB1 (Hsa)
- Fip1 (Factor interacting with poly(A) polymerase 1): implicated via orthology, IEA based on FIP1L1 (Hsa)
- Pxd (Peroxidase): implicated via orthology, IEA based on EPX (Hsa)
- Pvr (PDGF- and VEGF-receptor related): implicated via orthology, IEA based on PDGFRA (Hsa)
- Mdr49 (Multi drug resistance 49): marker via orthology, IEA based on ABCB1 (Hsa)
- CG5861 (uncharacterized protein): implicated via orthology, IEA based on TMEM147 (Hsa)
- CG10211 (uncharacterized protein): implicated via orthology, IEA based on EPX (Hsa)
- Mdr65 (Multi drug resistance 65): marker via orthology, IEA based on ABCB1 (Hsa)

Further genes annotated to more specific terms (173):
Zir, Idgf4, Cyp9f2, CG10863, flr, CG7560, Oatp58Da, SPARC, CG5969, Ance, Vav, Hex-A, Kdsr, Vha55, Pc, Ku80, Gpxl, Xpd, GATAd, Rrp4, Cyp9c1, Meltrin, Srp54k, CG8891, Smurf,
Galphas, Cyp6a13, Cyp9b2, nonA, srp, CG10283, CG43366, Sod2, Prosbeta2R1, Btk, Idgf3, Acer, Sdc, p53, Spn85F, N, Lerp, Idgf1, Cyp6v1, Idgf5, Oatp58Db, hop, mei-P26, Cyp6w1, ry,
SWIP, Cyp6a16, Cyp6d4, Fit2, rb, Myb, mys, Cht7, CG9095, Cyp6g1, knk, WASp, MRP, Ercc1, Nox, Ugt49B2, spn-B, Diap2, Ance-2, Cyp18a1, Ugt35C1, CG14882, Fit1, Cyp9b1, Vrp1,
Cyp304a1, Ance-3, sens-2, Abl, Ccn, Grp170, Jheh3, CG13950, nonA-l, Arpc1, CG9436, Cyp6a23, G6P, Ance-4, GstT2, RagC-D, zetaCOP, Ance-5, CycD, GstT3, Srp68, robo2, DNAlig4, jagn, Cyp9f3,
Tg, Dcr-1, Cyp305a1, ARY, Ugt302K1, E(z), Cyp6a9, robo3, Cht9, Stat92E, Oatp58Dc, spo, CG4230, Nup358, mv, Prosbeta2, Nop60B, GstT4, GstT1, Hex-C, Cyp9h1, tj, slbo, Ts, FoxP,
Cph, Cyp6a20, Dis3, LBR, Cht10, spok, Cyp6a17, Cyp6a8, Jheh2, fs(1)h, Sec61alpha, Idgf2, Ras85D, Blimp-1, cact, CG34355, Cbl, CG6788, robo1, Cyp6a19, PolD1, Hex-t2, XRCC1, Cyp6d2, tbrd-1,
Jheh1, Myd88, Myc, bchs, chif, Calr, Idgf6, Cyp6a14, CG10621, Ostgamma, Vps45, CG16790, Cyp303a1, Bhmt, Prosbeta2R2, Ranbp21, Cyp6g2, Oatp33Ea, Clamp, su(r), Diap1, Cyp6a18, Ak2
